free ubiquitin chain polymerization
Danio rerio, Gene Ontology annotations

The process of creating free ubiquitin chains, compounds composed of a large number of ubiquitin monomers. These chains are not conjugated to a protein.

Identifier: GO:0010994
Parent terms: is a protein polymerization; part of ubiquitin recycling
Aspect: biological process
Evidence codes: ISS sequence or structural similarity

Genes annotated directly (1):
- ube2s (ubiquitin-conjugating enzyme E2S): involved in, ISS
